microRNA set: central nervous system neuron differentiation
Species: Homo sapiens
Database: miEAA, miRPathDB GO Biological process mature

microRNAs (16):
hsa-let-7c-3p, hsa-miR-10b-5p, hsa-miR-126-3p, hsa-miR-128-1-5p, hsa-miR-130a-3p, hsa-miR-130b-3p, hsa-miR-152-3p, hsa-miR-200a-3p, hsa-miR-200c-3p, hsa-miR-214-3p, hsa-miR-218-5p, hsa-miR-31-3p, hsa-miR-324-3p, hsa-miR-576-5p, hsa-miR-624-3p, hsa-miR-9-5p
